Organism: Homo sapiens
Source: Gene Ontology annotations
Aspect: molecular function
Evidence codes: IBA biological aspect of ancestor; IDA direct assay; IPI physical interaction

Genes annotated directly (13):
- BCL2L10 (BCL2 like 10): enables, IPI with CASP9 PMID:19255499
- BFAR (bifunctional apoptosis regulator): enables, IDA (has input PR:000002317; has input PR:000002310) PMID:10716992
- CARD16: enables, IPI with CASP1 PMID:11432859; IPI with CASP1 PMID:11536016; IPI with CASP1 PMID:16920334; IPI with CASP4 PMID:16920334
- CARD17P: enables, IPI with CASP1 PMID:15383541
- CARD18: enables, IPI with CASP1 PMID:11536016
- CTSG (cathepsin G): enables, IPI with CASP4 PMID:29077095
- FADD (Fas associated via death domain): enables, IDA PMID:24025841; IPI with CASP8 PMID:9343261; IBA
- MAGEA3 (MAGE family member A3): enables, IDA PMID:12097332
- NLRC4 (NLR family CARD domain containing 4): enables, IPI with CASP1 PMID:15882992
- NLRP7 (NLR family pyrin domain containing 7): enables, IPI with CASP1 PMID:15817483
- NOL3 (nucleolar protein 3): enables, IPI with CASP8 PMID:15509781; IPI with CASP2 PMID:9560245; IPI with CASP8 PMID:9560245; IBA
- RIOK3 (RIO kinase 3): enables, IDA PMID:19557502
- RIPK2 (receptor interacting serine/threonine kinase 2): enables, IPI with CASP1 PMID:11432859; IPI with CASP1 PMID:11536016; IPI with CASP1 PMID:15383541

GO term: caspase binding
Binding to a caspase family protein.
Identifier: GO:0089720
Parent terms: is a protease binding
